Organism: Saccharomyces cerevisiae S288C
Source: Alliance of Genome Resources disease annotations
Evidence codes: IEA electronic annotation

Associated genes (2):
- MGT1 (methylated-DNA--protein-cysteine methyltransferase): implicated via orthology, IEA based on MGMT (Hsa)
- SBA1 (Hsp90 cochaperone SBA1): marker via orthology, IEA based on PTGES3 (Hsa)

Disease: oligodendroglioma
A relatively slow-growing glioma that is derived from oligodendrocytes and tends to occur in the cerebral hemispheres, thalamus, or lateral ventricle. They may present at any age, but are most frequent in the third to fifth decades, with an earlier incidence peak in the first decade. Histologically, these tumors are encapsulated, relatively avascular, and tend to form cysts and microcalcifications. Neoplastic cells tend to have small round nuclei surrounded by unstained nuclei. The tumors may vary from well-differentiated to highly anaplastic forms. (From DeVita et al., Cancer: Principles and Practice of Oncology, 5th ed, p2052; Adams et al., Principles of Neurology, 6th ed, p655)
Identifier: DOID:3181
Synonyms: oligodendroblastoma; oligodendroblastomas; oligodendroglial neoplasm; oligodendroglial tumor; oligodendrogliomas; well differentiated oligodendroglioma
Parent terms: is a high grade glioma
